Ehlers-Danlos syndrome classic type 1
Rattus norvegicus, Rat Genome Database disease ontology annotations

An Ehlers-Danlos syndrome that is characterized by loose-jointedness and fragile, bruisable skin that heals with peculiar 'cigarette-paper' scars and that has material basis in heterozygous mutation in the collagen alpha-1(V) gene (COL5A1) on chromosome 9q34.

Identifier: DOID:14720
Synonyms: EDS1; EDSCL1; EDS I; Ehlers-Danlos syndrome, classic severe form; Ehlers-Danlos syndrome, classic type; Ehlers-Danlos syndrome, Gravis type
Parent terms: is a autosomal dominant disease; is a Ehlers-Danlos syndrome
Evidence codes: ISO sequence orthology; ISS sequence or structural similarity

Genes annotated directly (19):
- Aebp1 (AE binding protein 1): ISO from ClinVar PMID:25741868
- Lcn9 (lipocalin 9): ISO from ClinVar PMID:28492532
- Ntng2 (netrin G2): ISO from ClinVar PMID:28492532
- Flna (filamin A): ISO from ClinVar
- Col5a1 (collagen type V alpha 1 chain): ISO from OMIM; ISO from ClinVar PMID:10471441; ISO from ClinVar PMID:10777716; 2 more
- Adamts13 (ADAM metallopeptidase with thrombospondin type 1 motif, 13): ISO from ClinVar PMID:28492532
- Tgfbr1 (transforming growth factor, beta receptor 1): ISO from ClinVar PMID:28492532
- Thsd7b (thrombospondin type 1 domain containing 7B): ISO from ClinVar PMID:25741868
- Ttf1 (transcription termination factor 1): ISO from ClinVar PMID:28492532
- Dnajb6 (DnaJ heat shock protein family (Hsp40) member B6): ISO from ClinVar PMID:22366786
- Col3a1 (collagen type III alpha 1 chain): ISO from ClinVar PMID:20648054
- Slc2a10 (solute carrier family 2 member 10): ISO from ClinVar PMID:28492532
- Col5a2 (collagen type V alpha 2 chain): ISO from ClinVar PMID:11940702; ISO from ClinVar PMID:16199547; ISS from MouseDO
- Spaca9 (sperm acrosome associated 9): ISO from ClinVar PMID:28492532
- Myh11 (myosin heavy chain 11): ISO from ClinVar PMID:25741868
- Col1a1 (collagen type I alpha 1 chain): ISO from ClinVar PMID:10739762
- Med12 (mediator complex subunit 12): ISO from ClinVar PMID:28492532
- Col1a2 (collagen type I alpha 2 chain): ISO from ClinVar PMID:10027910; ISO from ClinVar PMID:11288717
- Lum (lumican): ISS from MouseDO
